GO term: lipoprotein particle receptor binding
Species: Canis lupus familiaris
Database: Gene Ontology annotations
Description: Binding to a lipoprotein particle receptor.
Identifier: GO:0070325
Parent terms: is a signaling receptor binding
Child terms with annotated genes: low-density lipoprotein particle receptor binding (16); very-low-density lipoprotein particle receptor binding (2); high-density lipoprotein particle receptor binding (3)
Aspect: molecular function
Evidence codes: IEA electronic annotation

Genes annotated directly (2):
- APOA5 (apolipoprotein A5): enables, IEA
- RELN (reelin): enables, IEA

Further genes annotated to more specific terms (18):
- ANKRA2 (ankyrin repeat family A member 2)
- AP2A1 (adaptor related protein complex 2 subunit alpha 1)
- APBB3 (amyloid beta precursor protein binding family B member 3)
- APOA1 (apolipoprotein A1)
- APOA2 (apolipoprotein A2)
- APOB (apolipoprotein B)
- APOC3 (apolipoprotein C3)
- APOE (apolipoprotein E)
- CLTC (clathrin heavy chain)
- CLU (clusterin)
- CRP (C-reactive protein)
- DKK1 (dickkopf WNT signaling pathway inhibitor 1)
- DNAJA1 (DnaJ heat shock protein family (Hsp40) member A1)
- LANCL1 (LanC like glutathione S-transferase 1)
- LDLRAP1 (low density lipoprotein receptor adaptor protein 1)
- LRPAP1 (LDL receptor related protein associated protein 1)
- MESD (mesoderm development LRP chaperone)
- SNX17 (sorting nexin 17)
